Organism: Mus musculus
Source: MSigDB 2026.2.Mm, GO biological process

Members (338):
Il1b, Cd200, Psmd9, Hcfc1, Pofut4, Sirt1, Ucp2, Efna5, Nr0b2, Aacs, Idh2, Dnajc1, Mir200a, Gip, Nos1, Zfp384, Hnf4a, Drd4, Mtnr1a, Trpa1, Golph3l, Ifnb1, Crhr2, Ghsr, Oga,
Isl1, Pde1c, Glp1r, Sirt3, F2r, Ins1, Jagn1, Sirt6, Clock, Mcu, Cdk16, Stxbp4, Myrip, Myh10, Ier3ip1, Ang5, Fgg, Crh, Myo18a, Kcnn4, Adcy5, Mpc2, Npff, Slc30a8, Igf1,
Cd38, Ppid, Rab34, Hif1a, Hadh, F2rl1, Cacna1e, Slc16a1, Rap1gds1, Apbb3, Brsk2, Cacna1d, Egfr, Nr1d1, Pcsk1, Tardbp, Mup11, Casr, C1qtnf3, Ppia, Mtnr1b, Ppard, Idua, Kcnj11, Srcin1,
Exph5, Mup1, C2cd2l, Nrxn1, Gpr68, Sergef, Il13, Bmal1, Eipr1, P2rx7, Tgs1, Ptger3, Zbed6, C1qtnf12, Sytl4, Ndufaf2, Rbp4, Il6, Atg7, Mrgpre, Myom1, Rph3al, Nr1h2, Foxa2, Tcf7l2,
Myh9, Baiap3, Rfx3, Ptpn23, Ang4, Il1a, Ccl5, Nr1h4, Nadk, Pparg, Kcnj6, Tnf, Lep, Nmu, Prkcq, Pde3b, Trh, Prkce, Vamp8, Cask, Bglap2, Oprm1, Tfap2b, Cnr1, Bad,
Pfkfb1, Uqcc2, Abcc8, Pofut3, Adcy8, Rac1, Gcg, Sri, Myt1, Arrb1, Tgfb3, A1cf, Drd2, Gpr27, Fgb, Rapgef4, Birc5, Arf6, Tbc1d1, Ptger4, Rab11fip5, Il12b, Syt7, Gck, Tmem181a,
Gper1, Lrrc8a, Gnaz, Tcirg1, Acsl4, Ffar1, Trpm2, Tmem132a, Tgfb1, Mir410, Fga, Pard6a, Mmp13, Ncoa6, Glrx, Irs2, Erp29, Madd, Hmgcr, Rfx6, Rhbdf2, Rab11fip3, Cartpt, Srrm3, Nmur1,
Lrp5, Ppp3cb, Camp, Cacna2d1, Vegfc, Nlgn2, Adam9, Ahi1, Per2, Ifng, Eny2, Tm7sf3, Tlr4, Cyp51, Sstr5, Ensa, Syt4, Piwil4, Rab11fip1, Tlr2, Sidt2, Oxct1, Arfip1, Pick1, Neo1,
Slc25a22, Pde4c, Slc12a2, Gprc6a, Ttn, Sirt4, Sox4, Pla2g6, Cpt1a, Or51e2, Gipr, Glul, Jak2, Ppp3ca, Drd3, Golph3, Fto, Ep300, Dph3, Ccn3, Pfkl, Nos2, Slc25a12, Apoe, Mlxipl,
Kcnq1, Srebf1, Wls, Syt9, Abca12, Trem2, Pck2, Nnat, Mup4, Sybu, Unc13b, Anxa1, Anxa5, Blk, Pfkfb2, Ang6, Slc2a2, Cacng4, G6pc2, Hnf1a, Mup2, Pde8b, Rhbdd3, Osbp, Doc2b,
Gnao1, Pfkm, Arf1, Ang2, Tunar, Alox5, Nkx6-1, Ptpmt1, Vsnl1, Foxo1, Mir130a, Slc9b2, Agt, Inhbb, Apbb1, Ankrd1, Map4k4, Abat, Camk2n1, Aldoa, Neurod1, Dnm1l, Adtrp, Gpr39, Kcnk16,
Capn10, Ins2, Stxbp5l, Cd2ap, Kcnb1, Ghrl, Klf7, Lepr, Gpld1, P3h1, Tiam1, Slc8b1, Rest, Acvr1c, Mup5, Lrp1, Epha5, Dynll1, Frmd4a, Abcg1, Cela2a, Trpm4, Ptpn11, Chga, Fkbp1b,
Adra2a, Tmed10, Ang, Rhbdf1, Gja1, Hcar2, Sec24a, Midn, Bsg, Gnas, Krt20, Mup3, Ucn3, Cck, Prkn, Rptor, Atp13a2, Rsad2, Il12a, Kif5b, Pdx1, Nr1h3, Stx4a, Hdac1, Trpm5,
Uts2, Adora2a, Siglech, Fam3d, Vps35, Serp1, Irs1, Glud1, Pim3, Tgfb2, Gja5, Hmgn3, Cacna1c

Set: GOBP_REGULATION_OF_PROTEIN_SECRETION
regulation of protein secretion
Exact source: GO:0050708
